# potassium:proton exchanging ATPase complex

Organism: Rattus norvegicus
Source: Gene Ontology annotations
Aspect: cellular component
Evidence codes: ISO sequence orthology

A protein complex that possesses hydrogen:potassium-exchanging ATPase activity; characterized in animal cells, where it maintains ionic gradients of K+ at the expense of ATP hydrolysis; The complex contains two obligatory subunits, the catalytic alpha subunit and a glycosylated beta subunit; two additional subunits, gamma and channel-inducing factor (CHIF), may also be present.

Genes annotated directly (2):
- Atp4a (ATPase H+/K+ transporting subunit alpha): part of, ISO
- Atp4b (ATPase H+/K+ transporting subunit beta): part of, ISO

Identifier: GO:0005889
Synonyms: hydrogen/potassium-exchanging ATPase complex; hydrogen:potassium-exchanging ATPase complex
Parent terms: is a cation-transporting ATPase complex; is a plasma membrane protein complex
